Gene set: K48-linked polyubiquitin modification-dependent protein binding
Species: Homo sapiens
Database: Harmonizome dataset GO Molecular Function Annotations 2023
Link: http://amigo.geneontology.org/amigo/term/GO:0036435
Set type: molecular function
Association: gene-molecular function associations from curated gene annotations
Measurement: association by literature curation

Genes (7):
- RNF31 (ring finger protein 31)
- MINDY2 (MINDY lysine 48 deubiquitinase 2)
- UBXN1 (UBX domain protein 1)
- IKBKE (inhibitor of nuclear factor kappa B kinase subunit epsilon)
- MINDY1 (MINDY lysine 48 deubiquitinase 1)
- ZFAND2B (zinc finger AN1-type containing 2B)
- UBQLN4 (ubiquilin 4)
